Organism: Drosophila melanogaster
Source: GTRD 18.06 (part 2 of 2)
Method: at least one ChIP-seq meta-cluster of the factor in the promoter, -1000 to +100 bp from the transcription start site

Bound genes, continued:
GstE12, GstE3, GstE6, GstE7, GstE8, GstE9, GstO1, GstO3, GstS1, GstT3, GstT4, Gug, gukh, gw, Gyc76C, Gycalpha99B, Gycbeta100B, Gyf, H, H15, Hacl, ham, hang, Haspin, hbn,
HDAC1, HDAC6, hdly, hebe, heca, Hel25E, Hel89B, Helz, Hem, hep, heph, Hers, Hex-A, Hexo2, HGTX, hh, hid, Hil, Hipk, His2A:CG33865, His2Av, His3:CG33866, Hmbs, Hmgcr, HmgD,
Hmgs, HmgZ, Hmt-1, Hmx, Hnf4, hoe1, how, Hph, hpo, hppy, Hr3, Hr38, Hr39, Hr4, Hrb87F, hry, Hs6st, Hsc70-3, Hsc70-4, Hsc70-5, Hsp22, Hsp23, Hsp26, Hsp27, Hsp60A,
Hsp68, Hsp70Ba, Hsp83, hth, htl, HtrA2, hts, Hus1-like, hwt, Hydr1, Hyls1, ics, Ide, Idgf2, Idgf3, Idgf4, Idgf6, Idh, Idh3b, ifc, Ifrd1, IFT52, ihog, IleRS, Ilp8,
imd, Imp, ImpL2, inaE, Indy, ine, Inos, INPP5E, InR, insc, IntS14, IntS2, IntS6, inv, Invadolysin, Inx2, Inx3, IP3K1, IP3K2, Ip6k, IPIP, Ipp, Ir48c, Ir60e, Irc,
Ire1, Irk1, Irp-1B, IRSp53, ITP, Itpr, jar, Jasper, jbug, jdp, Jhbp1, Jheh1, Jheh2, JhI-21, JhI-26, jigr1, JIL-1, jim, jing, JMJD6, JMJD7, jp, jtb, jumu, Jupiter,
jvl, Jwa, Kah, Kal1, Kank, Karl, Kat60, kay, kcc, Kcmf1, KCNQ, Kdm2, Kdm5, kdn, Keap1, kek1, kek4, kek5, kel, ken, kermit, kibra, kirre, kis, klar,
klg, Klp10A, Klp64D, Klp98A, klu, Kmn2, kmr, kn, knrl, ko, koi, KP78a, KP78b, Kr, Kr-h1, kra, kraken, Krn, KrT95D, kst, kud, kug, Kul, kuz, l(1)G0196,
l(1)G0289, l(1)G0320, l(1)G0469, l(2)k01209, l(3)04053, l(3)05822, l(3)73Ah, l(3)76BDm, l(3)L1231, l(3)neo38, L2HGDH, lab, Lac, lace, Lam, lama, LanA, LanB1, LanB2, lap, Lar, larp, Lasp, lawc, lbe,
lbk, lbl, lbm, LBR, Lcp9, Ldh, Leash, lectin-22C, lectin-28C, LeuRS-m, levy, lic, lili, lilli, Lim1, lin-28, lin-52, Lint-1, Liprin-gamma, Lipt1, Lipt2, Lk6, LManI, LManII, lmgA,
lmgB, Lmpt, lms, lncRNA:CR30055, lncRNA:CR31044, lncRNA:CR31840, lncRNA:CR32027, lncRNA:CR32218, lncRNA:CR32582, lncRNA:CR32660, lncRNA:CR33963, lncRNA:CR42549, lncRNA:CR42719, lncRNA:CR42794, lncRNA:CR42862, lncRNA:CR43126, lncRNA:CR43130, lncRNA:CR43148, lncRNA:CR43287, lncRNA:CR43431, lncRNA:CR43459, lncRNA:CR43493, lncRNA:CR43496, lncRNA:CR43498, lncRNA:CR43626,
lncRNA:CR43644, lncRNA:CR43650, lncRNA:CR43651, lncRNA:CR43654, lncRNA:CR43724, lncRNA:CR43765, lncRNA:CR43808, lncRNA:CR43837, lncRNA:CR43857, lncRNA:CR43878, lncRNA:CR43883, lncRNA:CR43900, lncRNA:CR43907, lncRNA:CR43929, lncRNA:CR43945, lncRNA:CR43963, lncRNA:CR43969, lncRNA:CR43983, lncRNA:CR43995, lncRNA:CR44016, lncRNA:CR44032, lncRNA:CR44034, lncRNA:CR44056, lncRNA:CR44068, lncRNA:CR44092,
lncRNA:CR44096, lncRNA:CR44103, lncRNA:CR44146, lncRNA:CR44149, lncRNA:CR44172, lncRNA:CR44178, lncRNA:CR44206, lncRNA:CR44209, lncRNA:CR44218, lncRNA:CR44281, lncRNA:CR44299, lncRNA:CR44331, lncRNA:CR44334, lncRNA:CR44339, lncRNA:CR44392, lncRNA:CR44440, lncRNA:CR44444, lncRNA:CR44498, lncRNA:CR44499, lncRNA:CR44522, lncRNA:CR44524, lncRNA:CR44526, lncRNA:CR44544, lncRNA:CR44556, lncRNA:CR44589,
lncRNA:CR44619, lncRNA:CR44655, lncRNA:CR44713, lncRNA:CR44714, lncRNA:CR44717, lncRNA:CR44727, lncRNA:CR44728, lncRNA:CR44733, lncRNA:CR44743, lncRNA:CR44749, lncRNA:CR44758, lncRNA:CR44762, lncRNA:CR44763, lncRNA:CR44768, lncRNA:CR44825, lncRNA:CR44831, lncRNA:CR44842, lncRNA:CR44868, lncRNA:CR44885, lncRNA:CR44888, lncRNA:CR44889, lncRNA:CR44904, lncRNA:CR44933, lncRNA:CR44938, lncRNA:CR44966,
lncRNA:CR44974, lncRNA:CR44985, lncRNA:CR44994, lncRNA:CR44999, lncRNA:CR45018, lncRNA:CR45054, lncRNA:CR45165, lncRNA:CR45168, lncRNA:CR45183, lncRNA:CR45187, lncRNA:CR45217, lncRNA:CR45251, lncRNA:CR45265, lncRNA:CR45267, lncRNA:CR45297, lncRNA:CR45354, lncRNA:CR45355, lncRNA:CR45363, lncRNA:CR45400, lncRNA:CR45422, lncRNA:CR45433, lncRNA:CR45463, lncRNA:CR45471, lncRNA:CR45474, lncRNA:CR45517,
lncRNA:CR45530, lncRNA:CR45531, lncRNA:CR45540, lncRNA:CR45552, lncRNA:CR45564, lncRNA:CR45566, lncRNA:CR45568, lncRNA:CR45582, lncRNA:CR45593, lncRNA:CR45595, lncRNA:CR45609, lncRNA:CR45610, lncRNA:CR45618, lncRNA:CR45638, lncRNA:CR45639, lncRNA:CR45643, lncRNA:CR45650, lncRNA:CR45662, lncRNA:CR45668, lncRNA:CR45681, lncRNA:CR45717, lncRNA:CR45758, lncRNA:CR45793, lncRNA:CR45805, lncRNA:CR45820,
lncRNA:CR45906, lncRNA:CR45914, lncRNA:CR45936, lncRNA:CR45939, lncRNA:CR45962, lncRNA:CR45973, lncRNA:CR45997, lncRNA:CR46006, lncRNA:CR46009, lncRNA:CR46035, lncRNA:CR46075, lncRNA:CR46085, lncRNA:CR46090, lncRNA:CR46094, lncRNA:CR46102, lncRNA:CR46204, lncRNA:CR46257, lncRNA:CR46258, lncRNA:CR46322, lncRNA:CR46336, lncRNA:Hsromega, lncRNA:iab8, lncRNA:marge, Lnpk, loco,
lok, lola, lolal, lost, Lpin, LpR2, Lrch, LRP1, Lrp4, LRR, Lrr47, Lsd-2, luna, lute, LysB, lz, m-cup, M6, M7BP, mab-21, Mad, Magi, magu, Mal-A5, mam,
mamo, Map205, MAPk-Ak2, Mapmodulin, mars, mask, Mau2, mbc, mbl, Mbs, Mcr, Mct1, Mctp, Mdh2, mdu, mdy, Mec2, MED15, MED16, MED17, MED19, MED25, MED27, MED6, MED8,
Mef2, mei-P26, mei-S332, mei-W68, Mekk1, Meltrin, Men, Men-b, MEP-1, Mes2, MESK2, MESR3, MESR4, MESR6, metro, Mettl3, mew, mfas, Mfe2, mfr, mfrn, MFS10, MFS14, MFS3, Mgat2,
mgl, Mgstl, Mi-2, mib1, Mical, mid, milt, mim, mino, Mip, miple2, mir-14, mir-2496, mir-2501, mir-275, mir-279, mir-282, mir-305, mir-34, mir-4949, mir-4955, mir-4962, mir-4968, mir-4974, mir-4978,
mir-4980, mir-4985, mir-8, mir-9370, mir-9373, mir-9374, mir-9377, mir-966, mir-986, mirr, Mkp3, Mks1, Mlc2, mld, mlt, Mmp1, Mmp2, Mms19, mmy, mnb, mnd, Mnn1, Mnr, Mnt, Mob2,
Moca-cyp, Mocs1, Mocs2A, Mocs2B, mod(mdg4), Moe, mol, Mondo, moody, mor, Mp, MP1, Mpc1, Mpcp2, Mpp6, mri, mrj, Mrm2, MRP, Mrp4, mRpL11, mRpL33, mRpL34, mRpL43, mRpL53,
mRpS11, mRpS16, mRpS17, mRpS21, mRpS6, mrt, mrva, msi, msk, msn, Msp300, mspo, msps, MsR1, MsrA, Mst85C, mtd, mtgo, mth, mthl1, mthl10, mthl14, mthl3, mthl5, Mtl,
MtnA, Mtp, mts, mTTF, mub, mud, Mur2B, mura, mus301, mus312, Muted, Mvl, mwh, Myc, Myd88, Myo28B1, Myo31DF, Myo61F, MYPT-75D, mys, N, Naa35, Naa40, Naa80, Naam,
nAChRbeta3, NaCP60E, Nadk1a, Nadk1b, Naglu, nahoda, Nak, nanos, NANS, Nap1, NaPi-III, Naprt, NAT1, Naus, Naxd, Naxe, Nbr, Ncc69, nclb, Ncoa6, ND-ASHI, ND-MWFE, Ndae1, Ndf, Ndfip,
Ndg, Neb-cGP, nebu, Nedd4, nej, Nelf-A, nemy, Nep2, Nepl19, Nepl20, Nepl21, Nepl4, Nepl8, nero, net, NetA, NetB, neur, Nf-YB, NFAT, Nhe3, NimC4, Nin, NK7.1, nkd,
NLaz, Nmda1, nmo, Nnf1a, noc, Noc2, nocte, nod, Nop17l, Nop60B, Nopp140, norpA, Nost, Not1, Npc2a, Npc2b, Nplp1, Nprl3, Nrg, Nrt, nrv1, nrv2, nrv3, Nrx-IV, Ns1,
NSD, Nsf2, nsl1, Nt5a, Nt5b, Nt5c, Ntan1, NTPase, NtR, Nuak, nub, Nubpl, NUCB1, nudC, nuf, Nulp1, numb, Nup205, Nup214, Nup35, Nup44A, Nup58, Nup93-1, Nup98-96, Nurf-38,
nvy, oaf, Oat, Oatp74D, Obp99b, oc, ocm, Ocrl, Octalpha2R, Octbeta2R, Oda, Ogdh, ogre, olf186-M, olf413, omd, ome, opa, Optix, Or71a, Or88a, Or9a, Orai, orb, Orct,
org-1, orion, Orp8, osi, osp, otk, otk2, OtopLc, otp, otu, out, Oxp, oys, p130CAS, p38a, p38b, p47, p53, P58IPK, P5CDh1, P5cr-2, pAbp, Paics, pain, Pak,
Pak3, Pal1, pan, PAN2, PAN3, papi, Papss, par-1, Parg, Past1, path, Patr-1, Patronin, Pax, pb, pbl, Pbp49, PCB, Pcif1, pcs, Pcyt1, Pdcd4, Pde11, Pde6, Pde8,
pdgy, Pdk, Pdk1, pdm2, pdm3, Pdp1, Pdss2, Pdxk, peb, peg, PEK, pelo, Pep, Pepck1, Pepck2, per, pes, Pex11c, Pex19, Pex3, Pez, Pfas, Pfrx, Pgant1, Pgant2,
Pgant4, Pgant5, Pgant9, PGAP1, Pgd, Pgk, Pglym78, PGRP-LA, PGRP-LC, PGRP-LD, PGRP-LE, PGRP-LF, ph-d, ph-p, PH4alphaEFB, Phae1, PhKgamma, Phs, phtf, phu, Pi3K21B, pic, pico, Piezo, PIG-B,
PIG-K, PIG-Z, pigs, Pino, pippin, Pisd, pita, Pits, pix, pk, Pka-C1, Pka-R2, pkaap, Pkc98E, PKD, Pkg21D, Pkn, Plc21C, PlexB, Pli, pll, Plod, Plp, plum, plx,
Pngl, PNPase, pnr, pns, pnt, pnut, pod1, poe, PolD1, PolE1, PolI, polo, Polr1D, Polr2A, Polr2F, Polr2M, PolrMT, PolZ1, Pop4, pot, Poxm, Pp1-87B, Pp2B-14D, Ppa, Ppcdc,
ppk12, ppk29, Ppn, PpV, prage, PRAS40, pre-mod(mdg4)-AA, pre-mod(mdg4)-N, pre-mod(mdg4)-O, Prestin, primo-1, PRL-1, prod, pros, Prosalpha2, Prosap, Prosbeta1, Prp16, Prp3, Prps, Prtl99C, prtp, Prx2, Prx6b, Prx6c,
ps, Psa, Psc, Psf3, psq, ptc, Ptp10D, Ptp4E, Ptp61F, Ptp99A, Ptpmeg, Ptpmeg2, Ptx1, Pu, puc, pum, puml, Pur-alpha, Pura, Pus1, Pvf1, Pvf2, Pvf3, Pvr, px,
PXo, pyd, pyd3, PyK, Pym, pyr, pzg, QC, qkr58E-2, qm, qsm, Rab1, Rab23, Rab32, Rab5, Rab8, RabGGTa, Rac2, Rack1, Rad51D, Rae1, Raf, RAF2, RagC-D, Rala,
RalGPS, Ran, RanBP3, RanBPM, RapGAP1, ras, RasGAP1, raskol, Rassf, rau, raw, Rbbp5, Rbfox1, Rbp6, Rcc1, Rcd-1, Rcd2, Rchy1, rdgA, rdgB, rdgBbeta, rdgC, Rdh1, rdog, rdx,
Reck, RecQ5, red, ReepA, ref(2)P, Ref1, REG, Reg-2, Reg-5, regucalcin, Rel, rept, REPTOR, retm, retn, RFeSP, Rgk1, Rgl, rgn, rgr, Rh5, rhea, rhi, rho, rho-6,
Rho1, RhoBTB, RhoGAP15B, RhoGAP18B, RhoGAP19D, RhoGAP71E, RhoGAP92B, RhoGAP93B, RhoGAPp190, RhoGEF2, RhoGEF3, RhoGEF64C, RhoL, RhoU, rib, Rift, Rim2, rin, RIOK2, Ripalpha, Rlb1, Rlip, Rm62, rn, RN-tre,
RNASEK, rnh1, RnpS1, ro, robo1, robo2, Roc2, rols, rost, Rpe, RpL10Ab, RpL18A, RpL22, RpL23A, RpL26, RpL28, RpL3, RpL34b, RpL37-1, RpL7, RpL7-like, RpL7A, RpL8, RpLP0-like, RpLP2,
Rpn13, Rpn2, Rpn9, Rpp20, rpr, RpS16, RpS19b, RpS21, RpS28a, RpS28b, RpS29, RpS30, RpS4, RpS5a, Rpt5, Rrp40, Rrp42, Rrp46, Rrp5, Rs1, Rsbp15, rst, Rtca, Rtel1, Rtnl1,
rtv, rudhira, rumi, run, rut, RyR, S, S6KL, SAK, salm, salr, Sam-S, SamDC, Samtor, Samuel, sano, Sar1, Sara, Sarm, sax, sba, sbb, Sbds, Sc2, SC35,
SCaMC, Scamp, SCAP, sced, scf, Sclp, scny, Scr, scra, scramb1, scramb2, scrib, Scsalpha1, Scsalpha2, scyl, sd, Sdb, Sdc, SdhC, sdk, sdt, sea, Sec16, Sec61alpha, Sec61beta,
Sec61gamma, SecS, sei, SelR, Sema1a, Sema1b, Sema2b, Sema5c, senju, sens-2, Septin1, Septin2, Septin4, Ser, Serinc, SerT, sesB, Sesn, Set, Set8, Setd3, Setx, Sf3a1, sff, sfl,
Sfmbt, Sfp26Ad, Sfxn1-3, Sfxn2, sgg, sgl, sgll, Sgt, SH3PX1, Shab, Shc, shd, shep, shf, shg, Shmt, shn, shot, Shrm, shtd, sick, side-IV, side-V, side-VIII, Sik2,
Sik3, sima, simj, Sin3A, Sirt1, Sirt2, Sirup, siz, SK, Sk2, skd, SKIP, sktl, sky, Slbp, Slc45-1, SLC5A11, slgA, Slh, sli, slim, slmo, slou, slow, slp1,
slp2, Slu7, slv, sm, smash, SMC1, SmD3, SmE, smg, Smg5, smid, smp-30, Smr, Sms, SMSr, Smu1, Smurf, sn, sncRNA:128, sncRNA:204, sncRNA:430t, SNF4Agamma, sno, Snoo, snoRNA:2R:9445205,
snoRNA:2R:9445410, snoRNA:CG43051-a, snoRNA:Dek-a, snoRNA:gcl-a, snoRNA:Me18S-A425, snoRNA:Me18S-C1096, snoRNA:Me18S-C1968, snoRNA:Me28S-A1322, snoRNA:Me28S-A982a, snoRNA:Me28S-G2173, snoRNA:Me28S-G3081a, snoRNA:Me28S-G3255a, snoRNA:Me28S-U3344a, snoRNA:Or-aca4, snoRNA:Or-aca5, snoRNA:Or-CD11a, snoRNA:Or-CD11b, snoRNA:Or-CD11c, snoRNA:Psi18S-1275, snoRNA:Psi18S-1347a, snoRNA:Psi18S-1347b, snoRNA:Psi18S-301, snoRNA:Psi18S-525a, snoRNA:Psi18S-525b, snoRNA:Psi18S-525c,
snoRNA:Psi18S-640a, snoRNA:Psi18S-920, snoRNA:Psi18S-996, snoRNA:Psi28S-1153, snoRNA:Psi28S-1175a, snoRNA:Psi28S-1180, snoRNA:Psi28S-2179, snoRNA:Psi28S-2949, snoRNA:Psi28S-3327a, snoRNA:Psi28S-3342, snoRNA:U3:9B, snRNA:LU, snRNA:U11, snRNA:U1:21D, snRNA:U1:95Ca, snRNA:U2:34ABb, snRNA:U4:39B, snRNA:U4atac, snRNA:U5:63BC, snRNA:U6:96Ac, snRNP-U1-70K, snRNP-U1-C, SNRPG, sns, snsl,
snu, Snx3, so, sob, Sobp, Socs16D, Socs36E, Sod3, Sodh2, sog, soti, sowah, Sox100B, Sox102F, Sox14, Sox15, Sox21b, SoxN, Sp1, SP1029, SP1173, SP2353, sp3, SP555, Sp7,
SPARC, Spase22-23, Spc25, spdi, SpdS, spen, spg, spi, spict, spidey, spin, spir, spirit, Spn, Spn27A, Spn28Dc, Spn42Da, Spn42Db, Spn42Dc, Spn42De, Spn43Aa, Spn55B, Spn77Ba, Spn88Ea, Spn88Eb,
SPoCk, spoon, Spp, SppL, spri, sprt, Sps1, Spt-I, Spt20, Sptr, spz, sqd, sqh, Sqor, sqz, sr, sra, Src64B, SREBP, srl, sro, srp, Srp19, Srp54k, Srp68,
Srp72, Sry-delta, ss, Ssl1, ssp3, SsRbeta, Ssu72, stai, Stat92E, stau, stck, step, stet, stg, sti, stops, Strica, Strn-Mlck, Stt3A, stumps, stv, stwl, stx, sty, Su(dx),
su(sable), Su(Tpl), Su(var)2-10, Su(var)2-HP2, Su(z)2, subdued, Sulf1, Sur, Surf6, sut1, Svil, Svip, svp, svr, swi2, Swim, Swip-1, Sxl, Sym, Syn1, Syn2, Synd, Synj, Syp, Syt14,
Syt4, Syx13, Syx1A, Syx4, T48, tacc, Taf11, TAF1B, TAF1C-like, Taf2, Taf4, tai, Tailor, tal-1A, tal-2A, tal-3A, tal-AA, Taldo, Tango11, Tango14, Tango5, Tango6, tank, tapas, Tapdelta,
tara, Targ1, Targ2, Tasp1, TBC1D23, Tbc1d8-9, Tctp, Tdrd3, tea, tefu, tei, Ten-a, Ten-m, Tep2, Tep4, Tet, tey, TfAP-2, Tfb1, TfIIA-L, Tgi, THADA, THG, Thor, ths,
Tig, Timp, tin, Tina-1, tinc, Tis11, tj, tko, tkv, Tl, Tlk, Tm1, Tmem131, Tmem214, TMEM216, Tmep, tmod, Tmtc1, tna, tnc, Tob, toc, tok, Toll-7, Tollo,
Top1, Top2, Top3beta, tou, toy, TP53INP, Tpi, TppII, Tpr2, Tpst, Traf4, tral, trbd, trbl, Trc8, Tre1, Treh, Tret1-1, Trf2, trh, Trim9, trio, Trl, Trm1, trn,
tRNA:Ala-TGC-1-1, tRNA:Arg-ACG-1-1, tRNA:Arg-ACG-1-3, tRNA:Arg-ACG-1-4, tRNA:Glu-TTC-1-4, tRNA:Ile-TAT-1-1, tRNA:Ile-TAT-1-2, tRNA:iMet-CAT-1-1, tRNA:Lys-CTT-1-5, tRNA:Pro-CGG-2-3, tRNA:Ser-TGA-1-1, tRNA:Ser-TGA-2-1, tRNA:Val-TAC-1-1, trol, Trp1, Trpm, trx, Trx2, Trxr1, Tsf3, tsh, Tsp, Tsp26A, Tsp39D, Tsp42Ed,
Tsp42Ee, Tsp42Ef, Tsp42Ej, Tsp42El, Tsp5D, Tsp66E, Tsp74F, Tsp86D, Tsp96F, tsr, Ttd14, ttk, TTLL12, TTLL4A, ttv, tub, tun, tup, Tusp, tutl, TwdlU, tweek, twi, twr, tws,
twz, tx, U3-55K, Uba2, UbcE2H, Ubi-p5E, Ubi-p63E, ubl, Ubqn, Ubr1, Ubx, Ude, Ufd1, Ufl1, UGP, Ugt302C1, Ugt316A1, Ugt317A1, Ugt35A1, Ugt35C1, Uhg1, Uhg4, Ulp1, unc, Unc-115a,
unc-119, unc-13, unc-13-4A, unc-4, unc-5, Unc-76, und, unk, unpg, Unr, upd2, upd3, UQCR-C1, ush, usp, Usp1, Usp10, Usp12-46, Usp15-31, Usp32, Usp39, Usp47, Usp7, Uvrag, uzip,
vari, vg, Vha100-2, Vha13, Vha16-1, Vha36-1, Vha55, Vha68-2, VhaAC39-1, VhaAC45, VhaM9.7-b, VhaPPA1-1, vig, vimar, Vinc, vir-1, vkg, Vml, vn, Vps13, Vps33B, Vps39, Vps60, Vps8, vri,
Vrp1, vsg, Vsx1, Vsx2, vvl, wake, wapl, wb, wcd, wcy, wda, wdb, wde, wdp, Wdr37, Wdr62, Wdr92, wds, wech, wg, wgn, whd, wit, wmd, wnd,
Wnt4, Wnt5, wor, wrd, Wsck, wuho, wun, wun2, XNP, Xrp1, yellow-f, yem, yin, yip2, yki, Ythdc1, yuri, Zasp52, Zcchc7, zfh1, zfh2, Zip71B, Zip99C, Ziz, Zmynd8,
Zn72D, ZnT35C, ZnT41F, ZnT63C, ZnT77C, zormin, zpg, Zw

Factor: AGO2 (Argonaute 2)
